# rcan1

Organism: Homo sapiens
Source: Harmonizome dataset GeneRIF Biological Term Annotations
Set type: biological term
Association: gene-biological term associations from literature-supported statements describing functions of genes
Measurement: association by literature curation

regulator of calcineurin 1. The protein encoded by this gene interacts with calcineurin A and inhibits calcineurin-dependent signaling pathways, possibly affecting central nervous system development. This gene is located in the minimal candidate region for the Down syndrome phenotype, and is overexpressed in the brain of Down syndrome fetuses. Chronic overexpression of this gene may lead to neurofibrillary tangles such as those associated with Alzheimer disease. Alternative splicing results in multiple transcript variants. [provided by RefSeq, Nov 2013] (NCBI Entrez Gene Database, 1827)

Genes (12):
AKT1 CASP3 CREB1 DYRK1A FBXW7 MTOR NEDD8 NFATC1 PIK3CA PPP3CB RCAN1 STAT2
